microRNA set: PDCD4
Species: Homo sapiens
Database: miEAA, NPInter mature

microRNAs (115):
hsa-miR-503-3p, hsa-miR-365a-3p, hsa-miR-583, hsa-miR-433-3p, hsa-miR-1283, hsa-miR-938, hsa-miR-196b-3p, hsa-miR-495-3p, hsa-miR-19b-1-5p, hsa-miR-548m, hsa-miR-641, hsa-miR-628-3p, hsa-miR-1264, hsa-miR-369-3p, hsa-miR-629-3p, hsa-miR-200b-5p, hsa-miR-3142, hsa-miR-568, hsa-miR-16-1-3p, hsa-miR-429, hsa-miR-320c, hsa-miR-6835-3p, hsa-miR-199a-5p, hsa-miR-15b-5p, hsa-miR-4313,
hsa-miR-299-3p, hsa-miR-485-3p, hsa-miR-2116-3p, hsa-miR-142-3p, hsa-miR-328-3p, hsa-miR-1306-3p, hsa-miR-329-3p, hsa-miR-9-3p, hsa-miR-18a-3p, hsa-miR-4429, hsa-miR-195-3p, hsa-miR-503-5p, hsa-miR-500b-5p, hsa-miR-4312, hsa-miR-199a-3p, hsa-miR-196a-3p, hsa-miR-340-3p, hsa-miR-488-3p, hsa-miR-3163, hsa-miR-532-3p, hsa-miR-208b-3p, hsa-miR-340-5p, hsa-miR-4277, hsa-miR-19b-2-5p, hsa-miR-320b,
hsa-miR-140-3p, hsa-miR-15a-3p, hsa-miR-646, hsa-miR-6838-5p, hsa-miR-155-3p, hsa-miR-362-5p, hsa-miR-424-5p, hsa-miR-497-3p, hsa-miR-187-3p, hsa-miR-365b-3p, hsa-miR-154-3p, hsa-miR-486-3p, hsa-miR-5590-3p, hsa-miR-2276-3p, hsa-miR-3170, hsa-miR-150-3p, hsa-miR-15b-3p, hsa-miR-888-3p, hsa-miR-2053, hsa-miR-10a-3p, hsa-miR-34c-5p, hsa-miR-302d-3p, hsa-miR-409-5p, hsa-miR-374b-3p, hsa-miR-613,
hsa-miR-100-3p, hsa-miR-362-3p, hsa-miR-320a-3p, hsa-miR-302b-3p, hsa-miR-330-3p, hsa-miR-135b-3p, hsa-miR-186-3p, hsa-miR-193b-3p, hsa-miR-27b-3p, hsa-miR-590-3p, hsa-miR-199b-5p, hsa-miR-335-3p, hsa-miR-34a-3p, hsa-miR-1301-3p, hsa-miR-1825, hsa-miR-200a-3p, hsa-miR-21-3p, hsa-miR-208a-3p, hsa-miR-421, hsa-miR-548c-3p, hsa-miR-4282, hsa-miR-320d, hsa-miR-1915-3p, hsa-miR-449b-3p, hsa-miR-199b-3p,
hsa-miR-509-3p, hsa-miR-5688, hsa-miR-487a-3p, hsa-miR-449a, hsa-miR-500a-3p, hsa-miR-141-3p, hsa-miR-144-3p, hsa-miR-3129-5p, hsa-miR-2054, hsa-miR-4276, hsa-miR-1304-5p, hsa-miR-499a-3p, hsa-miR-424-3p, hsa-miR-2115-3p, hsa-miR-200a-5p
